UCHL1 (Homo sapiens): relations recorded in MSigDB transcription factor motif sets

UCHL1 has its expression controlled by CDC5L; ESRRA; LEF1; MAFG; MAX; MYC; NFE2L1; NFE2L2; NFIL3; SF1; TFDP1; ZEB1; ZIC3.